Leaf_disc
Homo sapiens, Enrichr library Jensen TISSUES

Set type: genes or proteins expressed in a tissue or cell type
Resource: http://tissues.jensenlab.org/

Genes (9):
CINP, COPB2, GNL1, LXN, PYURF, REXO1L1P, SNORA10, SPX, ZNF182
